Organism: Xenopus tropicalis
Source: Alliance of Genome Resources disease annotations
Evidence codes: IEA electronic annotation

Associated genes (1):
- lrsam1 (leucine rich repeat and sterile alpha motif containing 1): implicated via orthology, IEA based on LRSAM1 (Hsa), Lrsam1 (Mmu)

Disease: Charcot-Marie-Tooth disease axonal type 2P
A Charcot-Marie-Tooth disease type 2 that has material basis in homozygous or heterozygous mutation in the LRSAM1 gene on chromosome 9q33.
Identifier: DOID:0110169
Synonyms: Charcot-Marie-Tooth disease, type 2G; Charcot-Marie-Tooth disease, type 2P; Charcot-Marie-Tooth neuropathy, type 2G; Charcot-Marie-Tooth neuropathy, type 2P; CMT 2G; CMT2G
Parent terms: is a Charcot-Marie-Tooth disease type 2; is a autosomal dominant disease; is a autosomal recessive disease
